# Tbp

Organism: Mus musculus
Source: miEAA, NPInter mature

microRNAs (24):
mmu-miR-1192 mmu-miR-1193-3p mmu-miR-133a-3p mmu-miR-141-3p mmu-miR-149-5p mmu-miR-183-3p mmu-miR-1839-3p mmu-miR-186-3p mmu-miR-193a-3p mmu-miR-193b-3p mmu-miR-1953 mmu-miR-1958 mmu-miR-200a-3p mmu-miR-28a-3p mmu-miR-299a-3p mmu-miR-3470a mmu-miR-379-3p mmu-miR-450b-3p mmu-miR-483-3p mmu-miR-495-3p mmu-miR-669d-5p mmu-miR-705 mmu-miR-708-3p mmu-miR-96-5p
